Organism: Homo sapiens
Source: Enrichr library Orphanet Augmented 2021
Set type: genes associated with a disease
Resource: http://www.orphadata.org/

Genes (101):
ARF3 ATP1B3 TMEM51 PPIC CETN2 FTH1 RHOC PDAP1 DYNLL1 HDGF PCGF2 CD151 HSPB1 KDELR2 YWHAE GNA11 PPP2CB ARPC1A TNFRSF12A SHB RAB1A RAC1 RAB7A SNX24 PPDPF
SRM S100A13 KDELR1 CTDNEP1 CAPNS1 RHEB GNG12 GIPC1 EI24 STAU1 RTL8A TMEM14C COX5A RRAS NENF DYNLRB1 COPS6 AKT1S1 SDC1 CSTB SUMO3 SPTSSA SPR DSTN PTMS
CD63 CDK2AP1 DCTN2 CTXN1 CDC42EP1 TXN NECTIN2 PFDN2 ARF4 ITGB5 TRNP1 PPP1R14B PTTG1IP TFG CDR2L ABHD17C MEA1 YWHAH TMEM158 PFDN1 YKT6 BANF1 ATP6V0C TMEM54 RAB13
GNA12 MRFAP1 THAP10 CHMP4B PDZD11 NUTF2 MDH2 S100A16 AP2S1 PHLDA2 CRK CFL1 COPRS FKBP1A NQO1 MANBAL PRDX6 EIF2AK1 UBE2Z GAS2L1 RALA DAP HNRNPAB BRK1 CLTA
TAX1BP3

Gene set: Microcephaly-corpus callosum and cerebellar vermis hypoplasia-facial dysmorphism-intellectual disability syndrom ORPHA:500159
